Organism: Homo sapiens
Source: miEAA, miRTarBase mature

microRNAs (46):
hsa-miR-4757-5p hsa-miR-572 hsa-miR-6878-3p hsa-miR-4635 hsa-miR-6728-3p hsa-miR-877-3p hsa-miR-6817-3p hsa-miR-6890-3p hsa-miR-6840-3p hsa-miR-2276-3p hsa-miR-4755-3p hsa-miR-4680-5p hsa-miR-7-5p hsa-miR-3529-3p hsa-miR-641 hsa-miR-661 hsa-miR-6787-5p hsa-miR-3065-5p hsa-miR-2682-3p hsa-miR-6781-3p hsa-miR-6787-3p hsa-miR-3663-5p hsa-miR-6516-5p hsa-miR-6499-3p hsa-miR-203b-3p
hsa-miR-7158-3p hsa-miR-3922-3p hsa-miR-3176 hsa-miR-1236-3p hsa-miR-1-5p hsa-miR-3617-5p hsa-miR-1304-3p hsa-miR-455-3p hsa-miR-6131 hsa-miR-4787-5p hsa-miR-4772-3p hsa-miR-663a hsa-miR-6872-3p hsa-miR-6736-3p hsa-miR-6807-5p hsa-miR-1908-5p hsa-miR-4695-3p hsa-miR-6744-3p hsa-miR-3116 hsa-miR-378a-5p hsa-miR-665

microRNA set: IDE
